# NFIC (part 1 of 2)

Organism: Homo sapiens
Source: Harmonizome dataset JASPAR Predicted Transcription Factor Targets
Set type: transcription factor
Association: target gene-transcription factor associations predicted using known transcription factor binding site motifs
Measurement: association by computational motif search

nuclear factor I/C (CCAAT-binding transcription factor). The protein encoded by this gene belongs to the CTF/NF-I family. These are dimeric DNA-binding proteins, and function as cellular transcription factors and as replication factors for adenovirus DNA replication. Alternatively spliced transcript variants encoding different isoforms have been described for this gene. [provided by RefSeq, Oct 2011] (NCBI Entrez Gene Database, 4782)

Genes (4322):
ASPRV1, C12orf76, ACSM1, PLA2G4F, PPP2R5A, CRYZL1, SLC71A1, ARPC3, ARRDC4, DUSP7, KLC3, H3C10, PJVK, CENPM, WBP1, SPTLC1, UXS1, FAM197Y2, ALDH3B1, CFAP70, STAMBP, ACACB, CCDC63, RPS6KA5, ANKRD28,
PIF1, CLLU1, XCR1, ZNF485, SDS, PLS1, SLC66A1, PRDM9, ERICH3, GLYATL3, E2F1, LAMC2, TPRG1L, H2BC5, COPE, PTPRR, COQ5, PTMA, PRAMEF9, GPC1, ASPDH, PARS2, CBX4, TDRKH, POLR3B,
HYAL2, HSP90B1, LCK, GPANK1, E2F8, DBP, ZNF574, ZNF8, MIR384, TSPAN18, MAGEA11, SNORD115-48, TRPV1, ERG28, TYW1B, COL19A1, CCND3, SIAH3, KBTBD8, ASB4, SMAGP, DAZ4, PRSS1, KEL, OR2M3,
NOAZFP, EFNB1, MRPL33, CABLES1, MORN4, ARHGAP33, UBXN1, DYNLRB1, LOC286094, RIMS4, HIGD1A, LRRC37A, SLC7A13, PPP2R5E, SEC23B, CASS4, FAM131B, TDRD3, LRRC8B, PXK, RAB11A, S100A7, SARNP, LINC00163, TIPE1,
SPIB, PPP1R13L, S100A1, ORC4, GRIA3, PPP1CA, DRC11, FXYD3, KIFC3, DEFB129, TRAPPC1, NDUFA13, ROBO4, HTT, PIN4, RFC4, STARD7, EPB41L4A-AS1, SMPX, FLNB, SIRT2, RAB4B-EGLN2, MIR518D, SFTPD, KRT26,
YRDC, KLK7, GTF2E2, KRTAP9-3, HSPA1B, DNAAF11, LSM10, PIMREG, ENTPD1, PFDN6, MAPK8IP3, SNORA11C, SP5, ATF3, FAM178B, B9D1, NISCH, RFLNB, REG1B, GTSF1, MTCH2, SLC16A7, MB, ZNF37BP, ASTN1,
CKLF-CMTM1, DEFB103A, DCTN3, USP37, CARD18, OARD1, MIR548A1, TOMM7, S100A16, KCNN2, SNORD62B, SLA, TNMD, TNS2, AEN, RBSN, ZNF679, ADAMTS13, NSDHL, MROH7, AK3, DPY19L2P3, PPWD1, KRABD5, SNORD19B,
LMAN2L, EVI5L, LINC03040, BAG3, BMAL1, GATM, TEKT5, ZNF559, TRIM54, ZNF93, ZNF470, LAX1, QSOX1, DAAM1, GCSH, ISOC2, CDC25B, PLXNA1, CT47A6, GTF2H4, CCDC117, GPAM, CAPN11, ZNF235, DLGAP4,
GET3, SELENOH, NANS, PTPN1, UTP20, PHACTR4, ABCB7, ABCA13, SCD, MAGEB16, CCZ1B, ST8SIA4, IFITM5, HES1, ADGRF4, BCO2, HAPLN3, CCDC167, PSME3IP1, CD276, CCND1, UGT1A7, AIG1, DUSP16, ARHGEF25,
HYAL3, EGFR, GFRA2, SNORD116-7, PRAMEF15, HOXC9, MITD1, SCARNA7, UGT1A1, TAF1A, DOC2A, FGR, UGT1A10, DRC10, RXYLT1, BLTP2, SSR4, OCIAD1, IL36RN, FBLN5, COMMD10, SYCE1, RASL12, CIART, AARS1,
LHX4, PIP5K1C, ODF4, ARHGDIG, KLRC3, NEDD4L, CYB561D2, ITGB1, TRHDE, SLC12A1, LELP1, FBP1, SRSF12, GRINA, NASP, RARB, SLC25A24, NES, TMEM179B, BRD7P3, TMEM183BP, IPCEF1, RBFOX2, CLCN7, FAM117A,
STIMATE-MUSTN1, PABIR2, CLCC1, ENTREP1, BGLAP, SP1, ARPC1A, MIR448, PGLYRP3, MIR4316, NDUFAF8, CALHM1, C8orf48, PPP1R3F, PAMR1, ZNFX1, EPX, TMX1, DAAM2, DKK1, UOX, ARPC5, AOC2, KAZN, PTPN21,
NIPBL, HAS3, SMS, CLXN, CCNK, AURKB, ARHGEF4, ZBTB7B, PSMD6, DVL2, PRMT9, LRRC37A2, ANKRD11, TMEM33, SPATA31D5P, SMIM7, MPP4, PGAP2, DPH2, RUFY3, FMNL2, PAN2, APEH, FAM156A, PAX2,
GPR22, RIOX1, NKRF, FREM2, GABRA2, LOC641367, DGCR6, MKI67, OTULINL, IFRD1, HSF1, FAM222A, ZNF142, NETO2, FZD9, TBC1D24, MIR493, CDKN1A, ULBP2, SMG6, C18orf63, ACMSD, CFAP119, AARS2, ELK1,
TUBG1, ARL17B, MGST2, BEST2, LSM2, JPT1, GRIP1, TCN2, CSE1L, PLEKHA8, MCMDC2, ZMYM5, LOC390705, GTPBP6, SYT10, PPEF1, GNRH1, ARMC2, NUP155, TLX1, LINC02860, RFWD3, SLC25A44, CFL1, EID3,
CEP95, CREG1, ARV1, EVA1C, PGCKA1, VAT1L, DTNA, MYOG, VPS9D1, SNORA2C, RORA, LOC100506023, ANKRD34A, LOC155060, PHEX, NDUFB11, CIRBP-AS1, DPM3, CPAMD8, TOR4A, TMEM164, ZEB2, FAM153CP, UBP1, SLAMF9,
MSS51, ROPN1L, ABI3, CALN1, UCKL1, GMFG, SAMD4B, C18orf54, ZNF473CR, KIF18A, POC1A, ZNF660, MRGPRE, TRIM61, ADH1B, FGF6, HNRNPUL1, KCNN1, PTP4A1, USP9Y, XK, TRIQK, ACYP1, TOM1L1, KPNA5,
WWP1, ORC6, TNFAIP6, HMHB1, MAEA, ZMAT3, FBXL22, H2AC18, RFX1, TRPC7, UGT1A8, RALGAPA1, USP32, FAM216B, CD163, HSPD1, CYP21A2, E2F3, TCTN2, ITLN1, C17orf75, LINC01963, MGAT2, CHAC1, SNORA2B,
MIR766, ZMYND10, RAB40B, PUS7, TMEM260, SLC5A12, ENPP5, H2AX, SAP18, SLC2A5, LOC283856, RBM28, SLC25A42, NHLH1, CLEC12B, GOT1L1, TMEM82, WDR74, ASCL4, MARCKS, NANOGNB, VPS35, MED7, COA6, LOX,
STRIP2, OMA1, FKBP14, TMEM107, EXOSC5, YPEL3, SNRPN, PLA2G6, ARHGAP24, ST3GAL3, DCAF12L2, GDA, PBOV1, CCDC150, LPCAT4, HSD11B2, TM4SF18, FOXC2, SSTR5, TCF15, PROSER3, CADPS, MARF1, H2AZ2, ECHDC1,
RCE1, RANBP9, CNOT1, SLC23A2, DMAC2L, CBL, SLC43A1, FBXO27, TNPO3, PCDHGC5, CLSPN, ZNF678, NAP1L4, EIF4EBP3, IFT70B, ACSM6, PIP4K2C, ZNF586, MIR382, RPS19BP1, JPT2, KIAA1217, GPR35, GNAS, AMD1,
SMAD7, ARHGEF2, FIMP1, MINDY2, CORO7-PAM16, PTGER2, FBXO7, E2F7, DBNDD2, PCA3, GRPEL1, EHD4, RMC1, MTMR4, CCDC124, GTPBP2, LYPLA1, GIN1, LIPT1, SLC39A12, ODAD4, ABLIM1, OSMR, DYNLT3, CKMT2,
LPXN, PHF11, BDNF, SEMA3C, CELF1, AMZ1, XRCC5, ARMH1, KLK10, HRK, SLF1, MAP1S, NAA50, STAC2, BCO1, CFAP20DC, CHIA, LMLN, PUS7L, SNORA48, TAS2R5, HSPA1A, APCDD1L, PWARSN, ACCS,
PMCHL1, MT1JP, CEP44, SLC8A3, ADH5, DLX5, KIAA1549, LOC284798, SH2D4B, SPECC1L, TCP11L1, MROH8, DNAAF9, ZNF446, MACO1, HPX, HMGCS1, HJURP, LOC283440, PCYT1A, DSC1, ABHD1, SNTB2, CEP112, SAPCD1,
GALNT5, GNG2, GPRIN1, OR2A4, TTLL5, SNORA38, NOS3, RPS12, KCNIP4, MIR1323, HMGB3, OR5T2, NT5DC2, CYP4F30P, ZBTB3, RBBP8, ECT2, DCTN1, RNU5E-1, SUFU, GPR85, ZFTA, AIPL1, H2BC13, PPM1B,
MCCC2, CCDC190, RLIG1, WLS, PRELID2, HOXC11, ALDH6A1, ZNF343, CDO1, MAP1LC3C, PSPH, LEMD2, SNORD116-2, DCAF12, SPRYD3, CDK18, TLE5, EDC3, OR12D2, HMGXB4, MSMO1, GUCY2EP, TNPO1, DMRTC2, FITM1,
NAIF1, NT5C3A, SNORD62A, ZNF862, TTTY23B, SLC45A2, ZNF493, TAL2, PRKACA, MIR4284, ZNF555, PI4KB, CGRRF1, LRFN4, GABBR2, CD3E, SNORD107, APPBP2, FGF11, SMG7, PLS3, NKX1-2, ACP2, NR1D1, BTBD6,
TRIM2, JOSD2, GTPBP4, CACFD1, PIK3CB, TNFRSF1A, FAM219B, ZC3H12A, KIAA1549L, NPAS1, CRYGB, EPOR, NLRP4, PAGE1, METTL22, GMPS, COQ8B, ATP6AP1L, CD300LF, CENPC, ARL5A, CTRB1, ZIK1, GPM6B, LOC100288911,
AVPR1A, TCF19, SP2, LRRC59, LINC00685, FBXO15, CEP83, CSN2, CCT4, MPPED1, BRD2, PTH1R, SULT1A2, JRKL, MSL3, EVC2, SUMO1P1, NPTN, TOP6BL, NLK, UBE4A, SLC13A4, RNASE11, GPR137, ZXDB,
ACKR2, CPSF4, ASPH, PCDH11X, TOX2, NLRP2, RAD17, UBFD1, PGC, NUDC, PDE5A, GUCY1A1, UQCRB, NT5C1B, YPEL4, SLC10A7, BCLAF1, RNF125, ACOT9, GNAI1, SPINK6, EBPL, FOXE1, FAM170A, ST6GAL2,
ADRB3, DDX6, POLD4, SLC25A31, NUMA1, SPRYD4, CORO1A, RBP4, ZNF814, LRRC46, SIGLEC7, OR51S1, CANX, LOC100128542, MEIS2, GPSM2, PAX5, RBM14, DEFB104B, RUFY2, PHOSPHO1, SLC22A6, CRTAC1, ACVR1C, AMIGO3,
DHPS, ANKRD22, GGT1, CELA3A, FYN, CDK5RAP3, PKD1L2, KCNJ14, SLC18A2, GCLC, ZFAND1, KANK1, CC2D2A, SRD5A3, C5orf46, BBS7, RNF112, ARHGEF5, PRSS16, RBL1, PNKP, BAHD1, PTPRN, ZNF444, SALL2,
CBFA2T3, TOMM40L, TTTY5, ABCC9, SPINDOC, TXNRD1, MIR3648-1, EIF4E3, CPTP, NPHP4, AADAT, IGFBPL1, PIGN, GCNT7, ZNF205, ANKRD13C-DT, TCTA, TP53INP1, CTXN1, PRRG1, PRIM1, LIN7A, ADD1, OR11G2, ADTRP,
KANSL1L, ZNF492, THSD1, GATA2, MTX1, NCF1, CNTN5, WAPL, TRAPPC11, PLEKHA3, TMEM9, CHKB, ARID1A, COL1A1, RIMS1, UBL7, ZNF385A, PIGO, PDE6D, DCX, PFKM, SSX2B, LIMD1, LAS1L, HELQ,
RBMXL1, NUP210L, OR2W5, MAGI3, E4F1, MTMR12, WDR25, HOMEZ, LYZ, TTLL1, NEUROD4, ZBTB22, ZNF431, OR6V1, ALDH8A1, LBX1, ENO1, CXCL10, CLTC, TMIGD1, IAPP, PTBP2, GSTA5, CDHR1, ZNF788P,
BRPF1, TYW3, NFASC, CST2, PGRMC2, PSMD11, ABAT, EHBP1, RBM15, SNORD35A, PCSK4, BIRC6, DEXI, BICD2, NRIP3, VSX1, HTR2C, RGS1, ETS1, ESCO1, H3C7, ZNF185, C1QTNF6, LRRC8D, LOC283038,
PPBP, MYH10, ZNF20, HSPB6, TMEM185B, ABCC1, MAT2B, ZSWIM5, CD55, CD4, CR1L, PJA1, TMEM121B, GDAP1L1, GRAMD1C, ASB2, TSPYL6, SNORD113-9, REC8, PAQR4, NT5C1B-RDH14, TNFAIP1, XKRX, RGPD5, ITGB3,
NLGN1, SH3BGR, PLEKHD1, NDUFA2, IFT74, EP400P1, HACD2, ZNF394, DEPDC7, INAVA, INTS11, TUBB2B, EDN1, H3-3B, NRXN2, IVL, CYP3A43, GCHFR, WDFY3, SNORD41, TXNL4A, PHF12, SERPINA5, MRC1, ARSD,
TBC1D10B, KRT222, AGO1, KDELR2, EIF1AD, FAM153B, TMEFF2, HLA-DMA, VPS13D, GALT, CARD16, USE1, TMEM39B, THUMPD3, ZNF354C, STOM, SNURF, KRT33B, CLTRN, HPYR1, VDAC1, ZC3H11D, ERCC2, DLC1, PMS2P5,
INTS10, ZMYM1, TESK2, FTSJ1, SCGB2A1, NBR2, WDR1, MIR3914-2, OCLN, ENDOG, H2BC7, SKP1, MUC20, TNFSF15, TPCN1, SLC45A3, GAREM1, PRAMEF2, CUL4A, LINC00207, NPC1, AGK, ST7, MIR449A, UBXN6,
H1-5, ACTR1B, DTNBP1, C6orf52, ZNF429, ANP32A, PPP6C, NUP205, FABP4, MBOAT2, BTC, SPATA22, PCDHA4, CTNNBL1, SCML1, ELAVL3, STRA13, TRIM33, PRRC2A, ZDHHC12, TMTC4, XAF1, TULP1, L3MBTL1, XRCC3,
OR7D4, SNORD101, PDGFRB, ANO8, NUDT21, USP6NL, OPA3, PAX6-AS1, MAPKAPK3, TUT7, SNORD102, FNBP1, ZNF219, MEIOC, MACIR, MIR363, FLJ25758, CEP128, NEBL, ETV4, CYP4F8, OR4C45, FAAH2, OBP2B, FOXF1,
TMEM151B, BPNT1, KLF8, LOC100288814, DTX2, ST7-OT4, HES3, HHATL, MIR3655, MILR1, STXBP1, MCM7, CD2, ANAPC15, HACD3, MIRLET7B, ACAT1, TRIM34, USP28, ADCK2, ITGAV, TOE1, CFAP44, QARS, SAMD13,
PCDHGC3, PSMA3, DNAJB11, RECQL, AGTRAP, SYCN, ZMYM6, H2BC21, CNDP2, UNC5D, SLC22A2, CEP126, NEU4, SP9, AMELX, TBX5, ORM2, ABCA17P, CYP26A1, PCNT, FAM24B, SUPT16H, KLHL26, PFN2, CAMKMT,
GOLGA8A, STX1A, PMF1, CD22, BTNL8, XYLT1, KIAA1958, VARS1, NUAK2, MARCHF10, LAPTM5, VPS33B, L3MBTL2, CNOT3, MED30, TLR9, RPS6KC1, DMRT2, PRLHR, VAPA, HAUS7, MIR3918, DNAJC21, PI4K2A, SPATA31D3,
SP140, RRBP1, KLHL29, SDF2, GNA13, RUSC2, CAT, UAP1, SNORD117, TXNIP, LST1, RIPOR2, ARX, HNRNPA1, TIGAR, NGDN, SNORA27, TMEM165, LGSN, STX17, HAP1, TOP2A, RPLP0P2, NEK9, ZSWIM7,
KCNH3, ATP2C1, IL17F, RPS8, KANSL1, CFAP57, NCK1, MIR3675, SLC12A5, AVPR2, SNORA7A, PARD6G, NHLRC1, ARHGEF3, IL12RB1, SYT8, ARHGAP23, ZIM2, PDCL, TPTE2P2, SH3PXD2B, ATF7, RNASE13, CYB5A, PRDM7,
PRKG2, ZNF610, BTN2A1, DUSP11, PDE4D, PGLS, PAG1, AP1S1, VBP1, HLA-DOA, C1orf116, ALAD, MIR941-2, FBXO47, SH3GL3, MIR4297, CHPF2, CYP3A5, DCTD, RPA2, PDLIM4, LMNTD2, RB1, LINC02877, CNTD1,
TACR2, RNF157, TLE1, IL33, EDEM2, LMO2, PRMT1, COQ10B, MIR124-1, SRI, SON, MAPDA, DNAJB5, IGSF9, GTF3C2, SHROOM2, STIP1, TFG, SESN3, MRPS16, C20orf141, OR4P4, RUSF1, SLC30A8, DNAJC7,
CDK12, POTEC, NUP62CL, CHI3L2, P2RY6, RBM4, ADI1, TEN1-CDK3, KBTBD3, NANOS1, PALS1, STIMATE, GGT3P, WDR89, CCK, NCALD, UACA, KCTD3, TOMM40, LPAR5, SRP14, FAM177B, MAP3K13, FAM234A, FOXL2,
CCNB1, SALL4, OSBP, MIR205, RTCB, CDCA2, ARLN, HORMAD1, DMD, FKBP1A, TEX264, MXD4, CABCOCO1, RDM1, ATRX, SRPK2, PTPRT, ZNF623, TNFRSF10B, MADD, PDCD2, MT1E, SPAG17, SLFN12, EMC9,
ARL6IP5, SPANXN2, SCRG1, TICRR, NEK6, CEBPZ, LURAP1L, MIR3162, TSPAN16, PNPLA3, IDI2, POLR2I, ENSA, ZNF726, TPCN2, COL4A6, BOLA3, DRC9, THSD4, SPNS1, FHL1, TTC39A, RPN2, LRRC28, AGFG1,
TTTY14, STARD13, TRIML2, SPPL2B, HLA-DQA2, TMEM14C, HMGN1, GRK6, ZNF215, PML, FAM228A, DUS3L, ARK2C, SPAG11A, UBE4B, TNFRSF17, FOXD4L3, LCN2, NEFM, SLC44A5, CDC20, HCP5, PCDHAC2, ARHGAP21, THAP6,
COPB1, ZNF517, RP9P, SLC33A2, TMEM106A, DDN, NUCB2, RBBP4, RDH16, CKB, MRAS, TGIF1, GNL1, CUL5, SPDYE1, BABAM1, TRMT2A, NUP43, PIN1, HEPN1, GRN, CLSTN3, MCM5, RAP1GDS1, DERL3,
MEAK7, AQP5, ASCL3, IDNK, C20orf96, PTDSS1, RBBP9, PLAC8, CLIC3, DPYSL2, TXLNGY, RGL1, BCL9L, MXD3, C21orf58, RAB11FIP1, NUP210, GDNF, CDH6, TNRC6B, NDUFA6, MIR26A2, KLK8, PTPN4, MMP20,
PROC, ATG14, NET1, RABL3, PAK3, COL4A5, BTBD1, SLC51B, MIR198, CCDC169, CCZ1, TMEM108, GALK2, MAP2K2, CAPRIN1, GATD1, CADM2, ACADM, LIG3, TMBIM6, HEY1, SHCBP1, NF1, KHSRP, TBX21,
RPS6KA1, NIPAL3, SNAR-G1, SBNO2, CDIN1, SNORD116-9, ILF2, CHRDL1, CKS2, TES, ARVCF, ARAP3, SCAI, SNORD111, GGCT, MCCC1, CFAP141, NRAP, MIR17HG, TMSB4XP8, PCDHGA10, POGZ, CHRNA7, ICAM5, SERTM1,
LILRA5, TFDP2, FSTL4, KLHDC10, LRRC4C, EFHB, BCL6, DEFB136, FOLH1B, TSC22D3, NFKB2, LY96, ZNF367, CELF6, OR11H4, EMC3, S1PR2, TMEM120A, CGREF1, YJU2B, MYOZ1, PDE11A, CDK19, MRPS18B, ZBTB48,
GM2A, MOSPD3, AMDHD1, CDYL, NTPCR, EHHADH, KCNJ10, CLNK, GIMAP8, PASK, SETMAR, SUZ12, VPS26C, FOXRED1, TNXA, ADAM19, LUM, MC5R, THNSL2, TRMT10B, GLRA1, OR1M1, POLE3, RUNX1T1, MMAA,
G2E3, TMEM168, TEC, ACACA, ZNF16, KPNB1, KATNAL2, LRRC49, EMSY, EPHA8, MPP1, ACAP2, MIR20B, SPRING1, YBX1, TAS2R38, HBG2, ELF5, BMAL2, SEC22A, FGB, TMEM208, MIR3919, HECTD4, RNF166,
FAR2, PLCE1, NXPE2, ENAM, MIR590, DIPK1A, DST, SLC17A2, CPXCR1, MRM2, YIF1B, OR56A3, PGA3, LRRC10, CALCOCO1, PDSS1, ZBTB9, SDR39U1, MEPE, ABCB11, LRFN2, SNX15, GFRA3, IGF2BP3, ZNF43,
TNFRSF10D, ARHGEF10, ZNF92, LRATD1, KCNJ1, TRAF3IP2, AFG3L2, FDFT1, PSTPIP2, MNS1, SATB2, LHFPL3, CFAP47, FABP5, PLA2G5, OR2A42, FOXL1, SNORD18A, EPN2, WDR43, CD300LD, CBX5, ABL1, TRIM4, PPP2R5D,
PCGEM1, NPAT, DEFB103B, MPV17L2, ESX1, MGC72080, OTOA, HMGB2, NCKAP1, C22orf46P, PRSS3, DEFA1B, NUPR1, VAMP2, TOP1, GBP2, MYOC, GPX4, WNT10B, TIAM1, EHMT2, PACS2, OR4C46, FOXP4, TOPORS,
MPPE1, MTFR2, GRM8, PPP1R12A, RPS17, ELOA2, CENPI, PDHA1, TM2D2, MSTO1, CCM2L, CXXC1P1, GSTZ1, MDH2, MACROD2, CCDC14, MAGEA4, UBL3, BTBD9, SLC35E3, FAM110B, ZNF606, ADK, ALDOA, SLC1A4,
ATP7B, MYO18A, TRPV5, SENP8, SLC4A8, EIF4E, HNRNPAB, UBE2J1, LOC100129316, FSTL5, GPR26, CDV3, MIR16-1, HEPHL1, LYSMD2, TGFBR2, TAF4B, QTMAN, PRKAR2B, PYM1, ZNF280B, NLGN4Y, MTHFD2, CDC23, SNHG28,
SRSF10, BAG5, ECHDC2, STK40, CROCCP2, AKR1E2, LYPD4, TENM4, PPP2R1A, LOC100129636, ANKS6, ARHGEF19, PPM1A, EP300, KRT85, STXBP5L, IFFO1, AP1M1, ANKRA2, PDXP, CCDC174, ACLY, GSTM2, PTPN14, HCAR2,
BRI3, ERV3-1, CLDN14, SLC9B1, NCKIPSD, CARS2, MIR3202-2, SULF2, C1orf74, ATP5PO, CCDC7, TAF5L, FKBP9P1, SPDYE5, GAPT, SLC15A3, MORC2, CX3CR1, TGFB1I1, LGR6, LOC100130872, GHRHR, CTLA4, SPEM1, SFTPB,
ANKRD13B, MS4A7, ARHGAP26, ARID4A, RNF5, SYT5, AASS, RNF39, CLDN11, CDK2AP1, NEURL4, EXOC6, SNX6, POGLUT2, PAQR7, CPED1, MRPS26, CCL3, ABCG8, PLOD3, AADACL3, SULT4A1, ADGRA2, CMTR2, COX8A,
NYNRIN, TM4SF20, LRP12, CPEB3, POLR2J, ERAS, DTX1, MMP7, CFAP43, ANKRD19P, REXO1L1P, POLB, ARSF, FAM24A, NAA35, PITX2, KRTAP19-7, SRCAP, PTGR2, ELL2, ATP6V1G2-DDX39B, MIR330, CC2D2B, GAP43, NR3C1,
NR2F2, SPN, GABRB3, KHNYN, ODF2, CALM1, OPCML, ZNHIT6, USPL1, LOC100507547, ASL, SPRN, TCTN1, GCNT1, CDC45, CFAP157, MIR488, NCF4, CDCA4, HOXC13, CYP4F29P, ZMYND11, PRMT5, CACNG5, ZNF630,
MYH1, FLJ20518, DGKQ, NCAN, SSBP3, NXPE1, ILK, MYCBP, GPR84, FRRS1, ARRB2, CA13, POLR1E, HECW1, BCKDHB, KCNMB3, RMDN1, SNHG12, FKBP15, CACNA1B, MARCHF5, SLIT2, RGS2, ZNF598, MTIF3,
ZNF716, ATP2C2, ARL6IP6, CHERP, EIF2AK3, TNF, EMD, LIPN, DUOX1, ZNF177, GART, DAPL1, IQCE, OR51A7, FRG2, TM6SF2, C10orf62, LPAR6, SLC25A5, UBE2Q1, GBP5, CLEC18B, GPRC5D, CCDC177, EBF4,
EEFSEC, RAB41, SNORA36C, HS1BP3, RALB, SRSF4, MBNL2, PNISR, RBM23, SLC39A7, CORO7, ERLIN2, MIR515-1, RCL1, HDAC2, C6, SFT2D2, LRRFIP2, TEDC1, PLPP1, GPX1, S100B, C8orf74, SH3KBP1, DENND2B,
KRTAP5-4, SSH1, PER1, RARS1, PBRM1, MYCBP2, MESP1, TBC1D31, MRAP2, ACTN1, HUS1B, RIGI, MAN2A1, RGS21, SLC25A53, WASHC3, MIR3130-1, EFCAB6, GEMIN8, HCAR1, ASF1B, HSFY1, TNFAIP8, TXNL1, CTF1,
SYNE2, CTH, AAMP, PRB2, DYNLT5, HACL2, BMF, OR52D1, MYL5, CCN6, AP4M1, ANKHD1, MRPL19, IGSF21, SLC7A3, DGKG, CCDC121, MRO, NFATC2IP, AGPAT1, AQP2, HPVC1, LYPD5, NEK10, ANKMY1,
WDR7, DOK3, CDC5L, RPS6KA3, NDUFA5, TIPE3, C11orf68, FLYWCH2, SNORD116-3, AGFG2, HPSE, SLC2A8, HSPA1L, SPTLC2, LOC286359, SNORD116-18, LIMA1, SSR1, SNORD116-5, FARSB, B3GNT3, LOC284379, MFNG, HLA-C, SPIC,
NCF1C, ZNF225, SNX16, HMSD, CYP2C8, RUMY4, ATP6V1B1, ZNF526, BLM, H2BW2, STX18, FOXN2, DPF3, UQCC5, MANF, RTP4, MCC, CBLB, ZNF787, AK2, APOA5, AURKA, CASR, PLEKHH2, POLA2,
CCDC116, P3H1, ZNF815P, HEMGN, GMPPA, HOXD13, SAMD8, ZNF528, OSBPL10, PDE7B, SNORD115-34, SERINC1, PLAAT1, LBP, ATP8B3, COG7, PLPPR1, SENP3-EIF4A1, PDIA4, SNX4, MAGEB1, BCAS2, HSD3B2, H3C4, SEL1L,
RPL18, GPR61, AKIRIN1, TTC39C, DEFA3, LCMT1, HOXB8, GPN2, FBXL6, ATOSA, SLPI, ARHGAP5, LTO1, ZSCAN30, PQBP1, TUSC3, KLF10, LINC02389, RTN4IP1, MAP3K3, ACADS, ZNF507, AIRIM, KRT83, ABCC5,
LOC100294362, TRIM68, MSH5, IL34, SETD9, YWHAH-AS1, PZP, SEPTIN9, RGPD3, SLC38A2, MED6, POU3F4, MIR655, PRKAR2A, BCAN, SAXO6, FKBP9, PLEKHA1, CLDN3, RASSF6, SPI1, CYP24A1, TSGA10, PLXNA4, TRAF3IP3,
ADORA3, ZBED5, H2BC8, AHSG, GBA3, RC3H2, RORC, SNORD116-6, TXNRD3, ASPNAT, CYLD, EPHA1, DPH7, NEK2, ZNF681, CREB3L4, LUC7L2, DUSP10, SLC22A14, CCDC62, LRRC8E, SLC38A6, RFX2, MIR323B, SNUPN,
PLIN4, CCDC57, ZNF426, SFTPA1, CCDC185, CSTF1, ZFAND3, PTMS, NDUFA11, ID3, HADH, HBE1, AADACL2, FAM221B, DGKH, BAGE4, MCM6, CDC16, RD3, FHIT, ENPP7, STON1-GTF2A1L, CDK15, WFDC9, HSD11B1,
RASSF7, CHADL, B3GNT9, FBXL13, HSP90AB1, OR8B4, FZD7, PKDCC, ALG11, ILRUN, MRPS9, QNG1, SERAC1, C2orf80, COX7C, CES3, AURKC, VPS37A, ZSCAN23, MED28, ZIC3, CLEC2B, GTF3A, H2AC19, CD302,
ACTL8, AKR1C4, IFNA8, HNRNPA2B1, MLH1, TARBP2, SUMF2, SLC61A1, YBEY, NME1-NME2, RGS22, DDAH2, MYADML2, KRT6B, CEP55, ARL13B, RUMY2, ZSCAN4, NKX3-1, P2RY13, TADA1, ZNF208, VEPH1, PRDM8, ARR3,
MIF, ERAP2, XCL2, C16orf78, CATSPERE, CDH8, B3GNT6, CYP2W1, SLC6A1, PRH1, MEGF6, BCAT1, NLRP7, ZNF138, MMP14, FAM185A, RMI1, CD34, MRPS12, CAPZA1, GATAD2B, DHRS9, GATB, MTCL1, NIPSNAP1,
MLEC, FRAS1, ZC3H7A, LRRC75A, TPT1, FRG2C, SPX, ENTR1, ZMAT5, HNRNPU, DNAAF6, ZBTB11, BSPRY, SCMH1, MVD, TMA16, GGA3, RBM10, PSMD7, UPB1, H2AC11, ORMDL3, TECR, SRSF6, SCAMP4,
SNORA28, NT5C, CHRNG, OLIG1, RIOK2, FOXS1, HNRNPF, RNF181, ACP5, SAP130, ISG20, HACL1, FLVCR1, ALS2CL, HYKK, H3C15, RASL10A, HNRNPH2, SREBF1, LZTFL1, PITX3, MEOX1, ATN1, SNRPD2, HELB

Link: http://www.ncbi.nlm.nih.gov/gene/4782
